Organism: Homo sapiens
Source: Enrichr library ARCHS4 IDG Coexp
Set type: genes whose expression correlates most with the named gene across public RNA-seq samples
Resource: http://amp.pharm.mssm.edu/archs4

Genes (299):
PLXND1, RAPGEF1, NECTIN2, TREM2, VPS18, PARP12, NIPAL4, CENPB, CTSL, ZMYND15, RP11-795F19.5, ABHD16B, UNC93B1, METRNL, KLF16, NUCB1, STK40, FTL, SLAMF8, AHRR, RBM42, THBD, RNASE1, TBC1D2, MYO9B,
CD14, SRC, PFKFB3, TBXAS1, SERPINB2, KCNK13, TAF6L, VAC14, RENBP, INSIG1, PIK3R5, PSAP, FERMT3, ARSA, USF2, TGFBI, PLEKHM2, ZNF524, GPNMB, TESK1, MMP9, TM4SF19-DYNLT2B, SNX8, TNIP2, COMTD1,
RP11-430H12.2, DRAM1, CTSA, CD163L1, TCIRG1, SPI1, SLC4A2, GNB2, GBA1, SBNO2, MGAT1, TNFRSF1B, RP11-555K2.2, CYBA, C5AR1, NFKB2, LHFPL2, RAB7B, AP5Z1, TRMT61A, SLC39A13, CDKN1A, CMKLR1, ITGB5, CD68,
PPP1R14B, IRAK2, ZC3H12A, GAA, CREG1, TRIP10, C1QA, CCDC71, NR1H3, HEXA, NFKBIE, SIGLEC9, VPS37C, RNF19B, TMED9, CORO1B, SLC49A3, LAMP1, IFI30, PLAUR, WDR81, IL1RN, MNMIP1, CD40, SLC2A6,
IL10, PLA2G7, ABHD12, OSGIN1, OGFR, CD274, PILRA, ADAP2, PI4K2A, KCNN4, CHST7, MMP19, SEMA6B, MAPKAPK2, PPARD, FUCA1, SLAMF7, ABCD1, TMEM51, NIBAN2, CXCL2, SIRPA, IER3, HMOX1, TNF,
SDF4, C1QC, RGCC, RAB5C, PIM3, RNH1, CCL2, NAPA, CCL3L3, PLD3, SQOR, RAB20, VMO1, EPOP, FLVCR2, SLC66A2, NFKB1, FPGS, FBXW5, SPNS1, MED15, BAX, C3AR1, SQSTM1, IFNGR2,
TNFAIP2, SRXN1, SLC10A3, TRAF1, DPP7, TSPAN4, CH507-9B2.1, TICAM1, TMEM115, FLII, HSF1, EMP3, TRPM2, GPR84, TALDO1, RAB35, COL23A1, AP1B1, TYROBP, TOM1, RALY, RELB, NINJ1, HM13, CCRL2,
MAN2B1, CST3, CEBPB, PPIF, EMILIN2, WASH3P, RP11-874G11.1, RP11-626A5.2, SOCS3, PRSS36, STAB1, GJD3, TYMP, CXCL3, AKT1S1, CAPZB, MAP2K3, IRAK1, SLC43A3, CD163, MAFB, ARHGDIA, CD276, ADORA2A, RASL11A,
CD4, MCRIP2, GPX1, CAPG, PANX2, SLC16A3, FOLR2, CSF1R, PXDC1, TNIP1, CTSB, ARHGAP31, ELL, MS4A4A, CLCN7, LILRB2, INF2, SIGLEC1, HEXB, IRF5, KIAA0930, BCAP31, GM2A, ATP13A3, HLX,
LACTB, BCL3, SLC36A1, COXFA4L3, VSIG4, CLEC5A, KMO, FCGRT, RBCK1, AMPD3, CXCL16, CTD-2192J16.22, LACC1, ENG, LGMN, NPC2, ACP2, STX4, SLC43A2, CAMK1, GPR68, DDX54, FHOD1, DOT1L, EVA1B,
ITGB2, ACP5, NELFE, EHD1, IL4I1, SLC15A3, TWF2, RILP, GRAMD1A, YKT6, P2RY6, TPD52L2, LILRB4, MMP14, NAGLU, NPL, FTH1, LILRB5, CTSD, SPSB1, GRINA, MAPKAP1, PDXK, CTSZ, MSC,
DTX2, FAM20C, FCER1G, PLEKHO2, TNIP3, FPR3, TPCN1, OSCAR, PDGFB, AMDHD2, APH1A, CDC37, GRN, CCR5, ICAM1, RAB3IL1, IKBKB, CHMP4B, UBTD1, IL1B, CALHM2, CCR1, PDE4A, CSTB

Gene list: TPRA1 IDG GPCR ARCHS4 coexpression
